embryonic hemopoiesis
Bos taurus, Gene Ontology annotations

The stages of blood cell formation that take place within the embryo.

Identifier: GO:0035162
Synonyms: embryonic haematopoiesis; embryonic haemopoiesis; embryonic hematopoiesis
Parent terms: is a hemopoiesis; is a embryonic organ development
Child terms with annotated genes: primitive hemopoiesis (1)
Aspect: biological process
Evidence codes: IBA biological aspect of ancestor; IEA electronic annotation; ISS sequence or structural similarity

Genes annotated directly (3):
- LMO2 (LIM domain only 2): involved in, IBA
- KIT (KIT proto-oncogene, receptor tyrosine kinase): involved in, ISS
- ATF4 (activating transcription factor 4): involved in, ISS

Genes annotated directly: involved in, IEA (4):
BLOC1S2, KDR, KMT2A, TAL1

Further genes annotated to more specific terms (1):
- THOC5 (THO complex subunit 5)
